Organism: Homo sapiens
Source: Probes & Drugs

Targets (5):
- KAT5 (lysine acetyltransferase 5): inhibitor; biochemical pActivity 6.38
- KAT6A (lysine acetyltransferase 6A): inhibitor; biochemical pActivity 9.57; cellular pActivity 9.07
- KAT6B (lysine acetyltransferase 6B): inhibitor; biochemical pActivity 8.62; cellular pActivity 6.43
- KAT7 (lysine acetyltransferase 7): inhibitor; biochemical pActivity 7.15
- KAT8 (lysine acetyltransferase 8): inhibitor; biochemical pActivity 6.17

Compound: PF-9363
